# negative regulation of defense response to virus

Organism: Danio rerio
Source: Gene Ontology annotations
Aspect: biological process
Evidence codes: IDA direct assay; IMP mutant phenotype

Any process that stops, prevents or reduces the rate or extent of antiviral mechanisms, thereby facilitating viral replication.

Genes annotated directly (2):
- egln3 (egl-9 family hypoxia inducible factor 3): acts upstream of or within, IMP PMID:32669312
- marchf8 (membrane-associated ring finger (C3HC4) 8): acts upstream of or within, IDA PMID:35764162

Identifier: GO:0050687
Synonyms: down regulation of antiviral response; down-regulation of antiviral response; downregulation of antiviral response; negative regulation of antiviral response
Parent terms: is a negative regulation of response to biotic stimulus; is a negative regulation of defense response; is a negative regulation of response to external stimulus; is a regulation of defense response to virus
Regulates: negatively regulates defense response to virus
